aortic valve disease 3
Xenopus tropicalis, Alliance of Genome Resources disease annotations

A bicuspid aortic valve disease that is characterized by aortic stenosis and/or bicuspid aortic valve, associated in some patients with aneurysm of the aortic root and/or ascending aorta and that has material basis in heterozygous mutation in the ROBO4 gene on chromosome 11q24.

Identifier: DOID:0080977
Synonyms: AOVD3; ROBO4-related condition
Parent terms: is a autosomal dominant disease; is a bicuspid aortic valve disease; is a congenital heart disease
Evidence codes: IEA electronic annotation

Associated genes (1):
- robo4 (roundabout guidance receptor 4): implicated via orthology, IEA based on ROBO4 (Hsa)
